Organism: Homo sapiens
Source: Harmonizome dataset CTD Gene-Disease Associations
Set type: disease
Association: gene-disease associations by manual literature curation
Measurement: association by literature curation

Genes (1000):
TIMP3, CHRM3, RASSF1, INS, VIP, CASP3, CAT, IL6, FOS, MAPK3, MAPK1, IL1B, CASP9, TGFB1, BAX, PTGS2, SOD2, BCL2, FASLG, GSTP1, TNF, STAT3, HMOX1, CASP8, NOS2,
MYC, BAD, AKT1, ABCC1, GSR, VEGFA, SERPINE1, TP53, CCL2, IFNG, VCAM1, NOS3, EGFR, ICAM1, STAT1, JUN, GPX1, CEBPB, MAPK8, GCLC, CASP6, EGR1, PARP1, FAS, CXCL1,
NFKB1, TIMP1, BIRC2, IGF1, CDKN1B, NFE2L2, GSK3B, RELA, CYP1A1, NFKBIA, DDIT3, CYP1A2, CCNA2, CDKN1A, HSPA5, GPX3, FN1, CCN2, CCND1, RB1, APOE, APP, VIM, ALB, CCL5,
CD44, ALDH1A1, MDM2, EDN1, BCL2L1, PRKCD, SOD1, CASP1, GSTA4, CCNB1, TXNRD1, CFLAR, CXCL8, ABCC2, MAP2K1, BDNF, PCNA, CDK1, PPARG, XBP1, MMP14, MGMT, MCL1, DDIT4, IGF1R,
SLC2A2, SPP1, SLC3A2, KLF6, BIRC5, CDH1, HSPB1, LHB, PLAU, ABCB1, PTGS1, MMP2, IGFBP3, ACKR3, BIRC3, EPHX1, CDK2, MMP9, MAPK14, GSTM1, CYCS, TXNIP, GHR, MMP1, G6PD,
SOCS3, IL2, CITED2, HRAS, ERBB2, CTNNB1, CYP3A4, XIAP, TSC22D1, CASP7, MMP3, TH, TAC1, TNFSF10, RPS6KB1, SQSTM1, CYP2E1, GADD45A, AIFM1, HSP90AA1, E2F3, SESN1, CXCL12, CXCL10, SPARC,
NOS1, BDKRB2, BNIP3, RGS2, TRPV1, HSPA2, THBS1, ATF3, NQO1, H1-0, MKI67, REV1, HSPA8, CREB1, IL1A, LMCD1, PLAT, H2AX, GDF15, COL3A1, ABCC3, TGFB2, BAK1, BDKRB1, IL10,
AREG, TFRC, CRYAB, SGK1, LEP, G0S2, SREBF1, F3, CDC6, E2F1, AGT, NRP1, ODC1, DUSP1, AURKA, ABCG2, CAV1, CDK4, FASN, LPL, BGLAP, TIMP2, UCP2, FLT1, NR3C1,
CASP12, FUBP1, ALDH2, AVP, DHFR, MAPK9, EGF, TYMP, PRNP, CYP2B6, CYP1B1, NEDD9, CALR, HSPD1, HIF1A, FYN, EPO, RARA, GSTA3, TMPO, APEX1, ABCC5, ID3, CYBB, FSHB,
NGF, KEAP1, RRM2, IRS1, TOP2A, PTEN, EPOR, HDAC2, NR1I2, SRXN1, MPO, ANXA1, TLR4, TPD52, ALDH3A1, AFP, GJA1, CALD1, HSPA1B, CXCL2, ME1, EIF4EBP1, P4HA1, SLC22A5, SNCA,
PLK2, IL7, ADIPOQ, CXCR4, CCND2, SMAD2, IL4, BTG1, KLF4, TRIB3, CTSB, SP1, ATF4, PDGFRA, ID2, OGDH, ITPR1, PTPN11, ZMYND8, CD14, FABP4, TFPI, HSPE1, CCNE1, COL1A1,
FOSL1, IDI1, MIR34A, U2SURP, COL1A2, RPL6, TNFRSF10B, MMP10, CP, SOD3, ALAD, TPM1, MAPK7, GCLM, F2, ALCAM, TYMS, WNT4, NR4A1, XAF1, CSF2, CREBBP, TAP1, NRIP1, CCL20,
MTOR, CASP2, SFPQ, HSPA9, ATP2A2, PLA2G4A, TNFAIP3, AQP9, SOX4, PRKCE, TRIB2, CPT2, GAST, CCR5, POMC, LRRFIP1, APAF1, SMAD3, CDC20, GPX2, SLC2A1, PTK2, BBC3, S100A10, CDKN2A,
FANCG, DDR1, CCPG1, TGFA, ANXA5, XRCC1, STC2, SFXN1, RUNX3, DUSP6, TAT, GAPDH, MAP2K2, SLC7A11, CD55, CBS, GCNT2, ANGPTL4, THBD, LDHB, RGS1, CDCA7, FGF2, CALM1, SESN2,
SAT1, STOM, KLF10, CDC42, CHEK2, LAMB1, RPS27L, UCHL1, MAP2K6, CX3CL1, TP53I3, SPON1, MAP3K5, TP53INP1, RAMP1, IVL, MMP13, SERPINB2, CXCL5, UNG, CCNG2, HSF1, TGFB3, ADCYAP1, CD24,
IGFBP2, NEFL, BTG2, MAPT, ANKRD1, TNFAIP2, S100A4, POR, CPT1A, UGT1A6, HMGB2, COQ8A, RBBP4, SCAF11, ATF2, BID, FKBP1A, ISG20, SRM, TFF3, IFRD1, IGF2BP3, POLA1, CTSD, AKR1C3,
PRDX6, BAG1, SCD, UAP1, ANGPT1, MAP1LC3B, GOT1, GEM, POSTN, S100P, MBP, AURKB, ZMAT3, TEK, ITGB2, GCH1, GFAP, IL12B, TAGLN, SLC16A1, ACTC1, S1PR1, CTH, OAT, PRP4K,
HNRNPA2B1, MT1A, FDFT1, UGT1A1, RAF1, SOCS1, BCAT1, ELK3, SMTN, IRF1, KLHL24, SIRT1, JMJD1C, EDNRA, CES2, WNT5A, VCAN, TNFRSF1A, PRKCA, LGALS3, SRC, GSTT1, ESR1, ZEB1, SDC1,
TENT5A, MAFF, PPARA, NES, RACGAP1, CLDN4, PROM1, BMI1, GLUL, NREP, WT1, GATA6, RAD51, PRKCB, KLF2, PRC1, IGFBP6, KIF23, JUNB, CFTR, CFD, BMP7, FKBP4, ANXA2, GLRX,
IL18, PON1, TDG, KRT18, NEFM, KNG1, JAK2, CHUK, FKBP1B, TANK, ARID5B, LBH, HSPB8, EIF2A, GAL, STIP1, XDH, CLU, KCNA5, DUSP14, SMAD7, LMNB1, ASS1, NME1, GH1,
ACSL1, PMPCA, CYP3A5, IER3, PPM1A, DNMT1, CCN1, PLA2G2A, PTGER4, ITGAM, PDIA6, CD9, CCND3, CAPN2, EIF4E, IGFBP4, NFE2L1, HNRNPA3, SKP2, SLC2A4, BRCA1, HDAC4, PNOC, IMPA2, RANBP1,
DLC1, COL4A1, FAM171A1, VDR, CLDN1, P4HB, SLC30A1, NUSAP1, COL6A2, HSPA1A, MXI1, ABHD4, CAMK2A, MARCKS, MCM4, GSTA1, NUPR1, IKBKB, LCMT2, ALOX12, SPSB1, HSD17B4, SLC7A5, DPP4, DCT,
GRHL3, ELF2, SORBS1, IFNA1, DDB2, HMGCS1, TNFAIP6, VLDLR, KIF20A, TRIM2, RBPMS, GPT, PLK1, CDC25B, COL12A1, CELF2, PMAIP1, GSTA2, CNN1, LAMC1, GSTA5, HMGCR, HDAC1, ENPP2, NTRK2,
CKB, DST, PRKACA, GFRA1, DRD2, CYP2A6, LIF, AKR7A3, BHLHE40, ELOVL6, TMSB4X, FOXO1, RRM2B, PLIN2, TNFRSF10D, PKN2, RBM17, ASH1L, TNFRSF1B, IFITM1, IFIT2, TIA1, MGP, PTGR1, NOX4,
CTSH, PTGIS, MELK, TUBA4A, CD86, PPL, KAZN, UBE2C, NAMPT, MSMO1, IL13, LMNA, DPYD, ELF3, PDXK, TOB1, CKMT2, CDH2, ZFP36, EEF2, GPX4, SSB, QKI, TUBB, DNAJB1,
INHBA, PTTG1, POLB, ANLN, F2R, NRG1, PRLR, BIRC6, EFNB3, TK1, ERCC2, KRT5, HMGCS2, GNAS, CTSL, HMGA2, RSAD2, AMHR2, ABCB4, BMP2, INSIG2, CSNK2A1, FOXO3, CYP2C8, EIF1AX,
TRIAP1, CALCA, HTRA1, PCF11, PDK4, PNP, RND1, IGFBP5, KRT17, TJP1, BCL3, PLLP, KIF1B, YES1, NAIP, SIVA1, IFNGR1, RFC3, SERPINE2, PPARD, AKR1B10, PIK3R1, PCSK2, RFC1, ATP7A,
FGF9, GPD2, RBL1, PDGFRB, ACHE, PHLDA3, PHLDA2, MAP3K8, ATF5, PTGER3, GHRL, RRAD, HSD11B1, TGFBR2, PKD2, CD36, SMOC1, MR1, FARS2, JCHAIN, PLEKHB1, BIK, HSPH1, CENPA, RUNX2,
LDHA, DECR1, FHL2, ECT2, ATP2B1, CYP2C19, CDC25C, RBM5, ATG12, LTBP2, S100A8, STMN1, ITGAV, CDO1, BLVRB, TNFRSF11B, HSD11B2, NPPA, TIMM23, EPHX2, RGS16, RORA, POU5F1, AKAP12, CYBA,
ADM, RND3, BRAF, ACSL3, CAPN1, ABCB6, DRAM1, ANKRD11, MAGED2, PER1, APOB, PIR, GADD45B, PRDX3, CCNG1, TLR2, ABTB2, TUBB4B, SH3BP5, AHR, PRDX1, CHAT, MAD2L1, SFN, MYCN,
GPR132, GBP2, TXN, RGS4, ERRFI1, MSH6, CTSS, VWF, PRKDC, CBR3, CHAC1, KRT8, EXT1, STBD1, FBXO9, CCNB2, PSEN1, MGST1, ANXA4, PDIA4, MYOD1, NUCKS1, KRT13, PPP1R15A, TACR1,
NPY, IL1RN, TRPA1, CD83, HERPUD1, PECAM1, YBX3, NEXN, GOLGA4, HINT1, PTPRE, DRD1, MAOA, ALPL, MME, AKT2, CLTC, MEX3B, TNFRSF10C, ATF6, LCORL, DNMT3B, ACTA2, KCTD12, ABL1,
FOSL2, CYP17A1, SLC20A1, BCL2A1, AKR1A1, AKR1B1, MEST, FAM107B, CKS2, GSTT2, IRS2, IL1R2, PLAUR, CCL3, CDK5R1, LCN2, PHGDH, PKLR, GSTO1, IL6ST, AGTR1, GSTM3, NR1I3, NCF2, PMP22,
CSF1, VDAC1, TSKU, EFHD1, ANP32E, PDCD5, CRELD2, OXCT1, ACTB, TCF3, UBE2B, PDCD4, BAG3, CD38, PTP4A1, UPK3A, ATM, CYP2D6, JAK1, PCBP3, BRCA2, HPCAL1, XRCC6, NABP1, TF,
PLD1, FST, CXCL9, ATP1B1, FABP3, RBBP8, PLAAT3, TNS3, GART, KRT19, TRAF4, FABP5, TCF7L2, HSDL2, TPI1, FADD, ISG20L2, APOBEC3C, NKAIN1, RASA1, HNRNPU, TFAP2A, AK3, CA12, TGFBR3,
GLI1, IFI44, MSX1, TNC, RAP1A, CBL, FANCI, MPG, PTPRK, AQP7, MAP3K7, DBF4, NNT, SLCO4A1, GLIPR1, MAP4K4, IFI27, TPP1, RBBP6, COA7, MIR34B, MIR93, S100A6, CYP2C9, PLA1A,
CD80, TSHB, H2BC21, EIF1, GM2A, PDE4B, HES1, BECN1, GAD1, SLC1A2, TRPV4, CAV2, PGM1, NID1, RFC5, KAT2B, TTC3, DLAT, BCAR3, ABCC4, HBB, TSC22D3, FKBPL, KLK1, HSPA4,
KRT7, SRGN, CEBPA, NR1H3, ALOX5, PLN, RAD51C, CHORDC1, GPAT3, MAGEA6, LGALS1, MCM2, DHX36, ZBTB24, TINAG, ADRB2, C1QTNF6, MT2A, COX5A, MAGEA12, EIF4A2, DCXR, RXRA, RNASE7, EIF2S1,
GGT1, AR, COMT, ABCA1, AXIN2, SPON2, BAMBI, LY6E, EPB41L2, PGK1, CBR1, CDKN1C, URI1, AS3MT, PDSS2, PEX11A, OXTR, IHH, SLC27A1, ATP8B1, CROT, EIF2AK2, IVNS1ABP, SPRY2, GSTM2,
CDH11, FGFR1, AQP1, KRT1, XRCC3, RASA2, PLSCR1, AK2, ADAT2, BACH1, BTG3, CD59, NTRK1, CXCL11, BCLAF1, USP2, BMP4, CAMK2D, PRSS8, PSMA1, CYP4F3, KLHL23, SRPX2, FKBP2, BNC2

Gene set: Urinary Bladder Diseases
Link: http://ctdbase.org/detail.go?type=disease&acc=MESH:D001745
